Curated Gene Ontology annotations of one organism
Evidence codes: ISS sequence or structural similarity

extracellular region (cellular component, GO:0005576)
- P0C5F9 (Delta-actitoxin-Axm1e): located in, ISS

nematocyst (cellular component, GO:0042151)
- P0C5F9: located in, ISS

Organism: Anthopleura xanthogrammica
